Compound: Cefotetanum [INN-Latin]
Species: Homo sapiens
Database: DSigDB
Evidence: text mining of abstracts

Genes named with it (1):
- KSR1 (kinase suppressor of ras 1): PMID 23182539, 24045142, 21497064, 24159449, 20890081, 24702755
